# Schmidt-Lanterman incisure

Organism: Bos taurus
Source: Gene Ontology annotations
Aspect: cellular component
Evidence codes: IBA biological aspect of ancestor; IEA electronic annotation

Regions within compact myelin in which the cytoplasmic faces of the enveloping myelin sheath are not tightly juxtaposed, and include cytoplasm from the cell responsible for making the myelin. Schmidt-Lanterman incisures occur in the compact myelin internode, while lateral loops are analogous structures found in the paranodal region adjacent to the nodes of Ranvier.

Genes annotated directly (1):
- NCMAP (non-compact myelin associated protein): is active in, IBA | located in, IEA

Genes annotated directly: located in, IEA (5):
PRKCI, MAG, SIRT2, CLDN19, MPDZ

Identifier: GO:0043220
Synonyms: Schmidt-Lanterman cleft
Parent terms: is a cellular anatomical structure; part of compact myelin
